THERAPEUTIC GLUCOCORTICOID
Homo sapiens, DGIdb

Targets (34):
- ATF2 (activating transcription factor 2): NCI
- CREBBP (CREB binding lysine acetyltransferase): CIViC
- NR3C1 (nuclear receptor subfamily 3 group C member 1): NCI
- DNTT (DNA nucleotidylexotransferase): NCI
- SLC9A3 (solute carrier family 9 member A3): NCI
- SLC2A1 (solute carrier family 2 member 1): NCI
- ANXA1 (annexin A1): NCI
- IFNG (interferon gamma): NCI
- F2R (coagulation factor II thrombin receptor): NCI
- XDH (xanthine dehydrogenase): NCI
- AQP1 (aquaporin 1 (Colton blood group)): NCI
- HLA-A (major histocompatibility complex, class I, A): NCI
- STAT6 (signal transducer and activator of transcription 6): NCI
- MMP1 (matrix metallopeptidase 1): NCI
- NTRK1 (neurotrophic receptor tyrosine kinase 1): NCI
- ACE (angiotensin I converting enzyme): NCI
- AANAT (aralkylamine N-acetyltransferase): NCI
- SLC2A4 (solute carrier family 2 member 4): NCI
- IL15 (interleukin 15): NCI
- BGLAP (bone gamma-carboxyglutamate protein): NCI
- MT1H (metallothionein 1H): NCI
- CALR (calreticulin): NCI
- TAT (tyrosine aminotransferase): NCI
- ALOX5 (arachidonate 5-lipoxygenase): NCI
- TSHR (thyroid stimulating hormone receptor): NCI
- CDK2 (cyclin dependent kinase 2): NCI
- ABL1 (ABL proto-oncogene 1, non-receptor tyrosine kinase): NCI
- MGMT (O-6-methylguanine-DNA methyltransferase): NCI
- GLS (glutaminase): NCI
- SFTPA1 (surfactant protein A1): NCI
- ACTC1 (actin alpha cardiac muscle 1): NCI
- CD163 (CD163 molecule): NCI
- APOA2 (apolipoprotein A2): NCI
- MUC5AC (mucin 5AC, oligomeric mucus/gel-forming): NCI
